Organism: Candida dubliniensis CD36
Source: Gene Ontology annotations
Aspect: molecular function
Evidence codes: ISM sequence model

Genes annotated directly (1):
- tE(CUC)1: enables, ISM PMID:9023104

GO term: GAG codon-amino acid adaptor activity
A triplet codon-amino acid adaptor activity that recognizes a GAG codon.
Identifier: GO:0033460
Parent terms: is a triplet codon-amino acid adaptor activity
